Gene list: GOMF_POTASSIUM_PROTON_ANTIPORTER_ACTIVITY
Species: Mus musculus
Database: MSigDB 2026.2.Mm, GO molecular function
Description: potassium:proton antiporter activity
Exact source: GO:0015386

Members (15):
Slc9a9 Slc9a1 Ghitm Slc9a2 Slc9a4 Slc9a8 Slc9a7 Slc17a7 Tmco3 Slc9a3 Slc9c1 Slc9a5 Slc9a6 Letm1 Slc17a6
